Organism: Mus musculus
Source: Mouse Genome Informatics, Mammalian Phenotype annotations of single-gene genotypes

Genes whose perturbation gives this phenotype (25):
- Ccr1 (C-C motif chemokine receptor 1): Ccr1<tm1Cge>/Ccr1<tm1Cge> PMID:10587518
- Ccr5 (C-C motif chemokine receptor 5): Ccr5<tm1Brv>/Ccr5<tm1Brv> PMID:9558111
- Eif2ak2 (eukaryotic translation initiation factor 2-alpha kinase 2): Eif2ak2<tm1Cwe>/Eif2ak2<tm1Cwe> PMID:11120814
- F11r (F11 receptor): F11r<tm1.1Dej>/F11r<tm1.1Dej> PMID:15343392
- Fbn1 (fibrillin 1): Fbn1<Tsk>/Fbn1<+> PMID:6604585
- Flg (filaggrin): Flg<tm1Amag>/Flg<tm1Amag> PMID:22409988
- Foxp3 (forkhead box P3): Foxp3<tm1(CD2/CD52)Shori>/Foxp3<tm1(CD2/CD52)Shori> PMID:21460251
- Gpa33 (glycoprotein A33 transmembrane): Gpa33<tm1Jkhh>/Gpa33<tm1Jkhh> PMID:26035389
- Gpr34 (G protein-coupled receptor 34): Gpr34<tm1.1Shbg>/Gpr34<tm1.1Shbg> PMID:21097509
- Ifng (interferon gamma): Ifng<tm1Ts>/Ifng<tm1Ts> PMID:10438967
- Il10 (interleukin 10): Il10<tm1Cgn>/Il10<tm1Cgn> PMID:9886396
- Il20rb (interleukin 20 receptor beta): Il20rb<tm1Uwe>/Il20rb<tm1Uwe> PMID:19124723
- Il27 (interleukin 27): Il27<tm1Cua>/Il27<tm1Cua> PMID:19380822
- Lgals2 (lectin, galactose-binding, soluble 2): Lgals2<tm1.1Cfg>/Lgals2<tm1.1Cfg> PMID:23118208
- Mir21a (microRNA 21a): Mir21a<tm1.1Mer>/Mir21a<tm1.1Mer> PMID:21849676
- Mmp9 (matrix metallopeptidase 9): Mmp9<tm1Tvu>/Mmp9<tm1Tvu> PMID:10359808
- Nlrp3 (NLR family, pyrin domain containing 3): Nlrp3<tm1Wstr>/Nlrp3<+> PMID:19501001
- Pla2g2d (phospholipase A2, group IID): Pla2g2d<tm1.1Mhg>/Pla2g2d<tm1.1Mhg> PMID:23690440
- Ppara (peroxisome proliferator activated receptor alpha): Ppara<tm1Gonz>/Ppara<tm1Gonz> PMID:29054595
- Sbsn (suprabasin): Sbsn<em1Ham>/Sbsn<em1Ham> PMID:32884021
- Sstr4 (somatostatin receptor 4): Sstr4<tm1Szo>/Sstr4<tm1Szo> PMID:19622729
- Tcrd (T cell receptor delta chain): Tcrd<tm1Mom>/Tcrd<tm1Mom> PMID:11927630
- Trpm7 (transient receptor potential cation channel, subfamily M, member 7): Trpm7<tm1Agry>/Trpm7<+> PMID:21045827
- Tsc22d3 (TSC22 domain family, member 3): Tsc22d3<tm1.2Efmd>/Y PMID:23335223
- Vipr2 (vasoactive intestinal peptide receptor 2): Vipr2<tm1Ajh>/Vipr2<tm1Ajh> PMID:11698667

Phenotype: increased susceptibility to type IV hypersensitivity reaction
greater likelihood of developing an antigen-elicited cellular immune reaction that results in tissue damage, but does not require Ab participation; the response is seen at the area of contact
Identifier: MP:0005617
Synonyms: decreased resistance to cell-mediated hypersensitivity; decreased resistance to delayed type hypersensitivity; decreased resistance to type IV hypersensitivity reaction; increased susceptibility to cell-mediated hypersensitivity; increased susceptibility to delayed type hypersensitivity
Parent terms: is a abnormal type IV hypersensitivity reaction; is a increased acute inflammation
